Organism: Homo sapiens
Source: Harmonizome dataset GeneRIF Biological Term Annotations
Set type: biological term
Association: gene-biological term associations from literature-supported statements describing functions of genes
Measurement: association by literature curation

Genes (12):
AKT1, BIRC5, CALM1, CXCL12, CXCR4, IGF1R, KDR, KIT, MIR21, NES, SERPINF1, VEGFA

Gene list: mpnst
Neoplasms which arise from nerve sheaths formed by SCHWANN CELLS in the PERIPHERAL NERVOUS SYSTEM or by OLIGODENDROCYTES in the CENTRAL NERVOUS SYSTEM. Malignant peripheral nerve sheath tumors, NEUROFIBROMA, and NEURILEMMOMA are relatively common tumors in this category.. An uncommon, highly aggressive malignant tumor, arising from the peripheral nerves and affecting mostly adults in their third to sixth decades of life. It usually occurs in medium-sized and large nerves of the buttock, thigh, upper arm, or the paraspinal region. It may be associated with neurofibromatosis 1 (NF1). (Experimental Factor Ontology, EFO_0000760)
